Organism: Homo sapiens
Source: miEAA, miRPathDB GO Biological process mature

microRNAs (55):
hsa-miR-186-5p hsa-miR-182-5p hsa-miR-451a hsa-miR-744-5p hsa-miR-17-3p hsa-miR-93-3p hsa-miR-196b-5p hsa-miR-877-3p hsa-miR-26a-5p hsa-miR-1180-3p hsa-miR-193b-3p hsa-miR-16-5p hsa-miR-6782-3p hsa-miR-324-3p hsa-miR-30a-5p hsa-miR-125b-5p hsa-miR-484 hsa-miR-107 hsa-miR-92a-3p hsa-miR-222-3p hsa-let-7b-5p hsa-miR-324-5p hsa-miR-1296-5p hsa-miR-320c hsa-miR-18a-3p
hsa-miR-378a-3p hsa-miR-27b-3p hsa-miR-625-3p hsa-miR-92b-3p hsa-miR-25-3p hsa-miR-505-5p hsa-miR-423-3p hsa-miR-6885-5p hsa-miR-99a-5p hsa-miR-100-5p hsa-miR-125a-5p hsa-miR-6716-3p hsa-miR-155-5p hsa-miR-3678-5p hsa-miR-652-3p hsa-miR-518d-3p hsa-miR-27a-3p hsa-miR-877-5p hsa-miR-17-5p hsa-miR-615-3p hsa-miR-4464 hsa-miR-149-5p hsa-miR-518c-3p hsa-let-7a-5p hsa-miR-331-3p
hsa-miR-6740-5p hsa-miR-218-5p hsa-miR-4748 hsa-miR-7159-5p hsa-miR-221-3p

microRNA set: peptide biosynthetic process
